# proteasome regulatory particle binding

Organism: Homo sapiens
Source: Gene Ontology annotations
Aspect: molecular function
Evidence codes: IDA direct assay; IPI physical interaction

Binding to a proteasome regulatory particle.

Genes annotated directly (2):
- UBLCP1 (ubiquitin like domain containing CTD phosphatase 1): enables, IPI with PSMD2 PMID:28539385
- UBXN1 (UBX domain protein 1): enables, IDA PMID:15362974

Identifier: GO:1904855
Synonyms: PA700-dependent proteasome activator binding
Parent terms: is a protein-containing complex binding
